# endonucleolytic cleavage in ITS1 upstream of 5.8S rRNA from tricistronic rRNA transcript (SSU-rRNA, 5.8S rRNA, LSU-rRNA)

Organism: Saccharomyces cerevisiae S288C
Source: Gene Ontology annotations
Aspect: biological process
Evidence codes: IMP mutant phenotype

Endonucleolytic cleavage within Internal Transcribed Spacer 1 (ITS1) upstream of the 5.8S rRNA derived from an originally tricistronic rRNA transcript that contained the Small Subunit (SSU) rRNA, the 5.8S rRNA, and the Large Subunit (LSU) rRNA in that order from 5' to 3' along the primary transcript. In S. cerevisiae, this endonucleolytic cleavage within ITS1 initiates the maturation of the LSU and the 5.8S rRNAs.

Genes annotated directly (4):
- BRX1 (ribosome biogenesis protein BRX1): involved in, IMP PMID:11843177
- DBP3 (RNA-dependent ATPase DBP3): involved in, IMP PMID:9032262
- DBP7 (putative ATP-dependent RNA helicase): involved in, IMP PMID:34686661
- RRP5 (Rrp5p): involved in, IMP PMID:8896463

Identifier: GO:0000464
Parent terms: is a endonucleolytic cleavage of tricistronic rRNA transcript (SSU-rRNA, 5.8S rRNA, LSU-rRNA); part of maturation of LSU-rRNA from tricistronic rRNA transcript (SSU-rRNA, 5.8S rRNA, LSU-rRNA); part of maturation of 5.8S rRNA from tricistronic rRNA transcript (SSU-rRNA, 5.8S rRNA, LSU-rRNA)
